Cancer Stem cell:Eye
Homo sapiens, Enrichr library CellMarker Augmented 2021

Set type: marker genes of a cell type
Resource: http://biocc.hrbmu.edu.cn/CellMarker/

Genes (100):
TSPAN1, CAMSAP3, BAIAP2L1, OR7E14P, C1orf116, PRSS22, RAB17, TOM1L1, CLDN7, RBBP8NL, ERBB3, ESRP2, EPB41L4B, SACK1B, MYO5B, DSP, TMEM125, CLDN4, EPPK1, MST1R, CDC42BPG, HSD11B2, KRT8, EPN3, CNKSR1,
CDH3, SFN, CDS1, SACK1H, PRR15, FTLP14, OVOL1, ESRP1, ENTPD8, GPRIN2, SPINT1, C1orf210, CRB3, SLC44A3, DSG2, CLDN3, ARHGAP8, MYH14, ATP2C2, AGR2, FOXA1, CKMT1A, USP43, TMPRSS2, WFDC2,
SOWAHB, ELF3, MARVELD3, TMEM61, C6orf132, SMPDL3B, MISP, IRF6, C11orf52, CBLC, ARHGEF16, GRHL2, LAD1, PRSS8, PKP3, MAL2, PKP2, RHPN2, OCLN, GRB7, BICDL2, GOLT1A, CDH1, LSR, KDF1,
FXYD3, SCNN1A, MYO5C, TTC39A, CKMT1B, EPCAM, PRR15L, S100A14, RAB25, KRT19, CD24, RIPK4, CHMP4C, AP1M2, CAPN13, CGN, SLC44A4, OVOL2, B3GNT3, FUT3, NHSL3, PLS1, KRT18, MARVELD2, KIF12
